regulation of protein folding
Rattus norvegicus, Gene Ontology annotations

Any process that modulates the frequency, rate or extent of protein folding.

Identifier: GO:1903332
Parent terms: is a regulation of cellular process
Regulates: regulates protein folding
Child terms with annotated genes: regulation of protein refolding (7); negative regulation of protein folding (8); positive regulation of protein folding (8)
Aspect: biological process
Evidence codes: IEA electronic annotation; ISO sequence orthology

Genes annotated directly (1):
- Dnajb2 (DnaJ heat shock protein family (Hsp40) member B2): involved in, IEA; ISO

Further genes annotated to more specific terms (15):
- Hdac4 (histone deacetylase 4)
- St13 (ST13, Hsp70 interacting protein)
- Snrnp70 (small nuclear ribonucleoprotein U1 subunit 70)
- Dnajb1 (DnaJ heat shock protein family (Hsp40) member B1)
- Pdia3 (protein disulfide isomerase family A, member 3)
- Grn (granulin precursor)
- Hspa8 (heat shock protein family A (Hsp70) member 8)
- Mettl21a (methyltransferase 21A, HSPA lysine)
- Pdcl3 (phosducin-like 3)
- Pdcd5 (programmed cell death 5)
- Bag5 (BAG cochaperone 5)
- Pdia4 (protein disulfide isomerase family A, member 4)
- Pdcl (phosducin like)
- Pofut2 (protein O-fucosyltransferase 2)
- Naa10 (N(alpha)-acetyltransferase 10, NatA catalytic subunit)
